Organism: Homo sapiens
Source: Harmonizome dataset GeneRIF Biological Term Annotations
Set type: biological term
Association: gene-biological term associations from literature-supported statements describing functions of genes
Measurement: association by literature curation

Genes (9):
DDR1 CLPTM1L ASCL1 BDNF CYBA COL1A1 ADM ESR1 TERT

Gene set: predispositions
